# positive regulation of transmission of nerve impulse

Organism: Rattus norvegicus
Source: Gene Ontology annotations
Aspect: biological process
Evidence codes: IBA biological aspect of ancestor; IDA direct assay; IEA electronic annotation; IMP mutant phenotype; ISO sequence orthology; ISS sequence or structural similarity

Any process that activates, maintains or increases the frequency, rate or extent of transmission of a nerve impulse, the sequential electrochemical polarization and depolarization that travels across the membrane of a neuron in response to stimulation.

Genes annotated directly (7):
- Hcrt (hypocretin neuropeptide precursor): involved in, IDA PMID:15746258; IBA
- Chrnb4 (cholinergic receptor nicotinic beta 4 subunit): involved in, ISO
- Cartpt (CART prepropeptide): involved in, ISS; IEA; ISO
- Tnr (tenascin R): acts upstream of or within, ISO
- Itga2 (integrin subunit alpha 2): involved in, IMP PMID:15501602
- Il6 (interleukin 6): involved in, IDA PMID:19258490
- Mtnr1b (melatonin receptor 1B): involved in, IDA PMID:22171046

Further genes annotated to more specific terms (5):
Cntnap2, Oprk1, Rapgef4, Gba1, Pawr

Identifier: GO:0051971
Synonyms: positive regulation of conduction of nerve impulse; up regulation of transmission of nerve impulse; up-regulation of transmission of nerve impulse; upregulation of transmission of nerve impulse
Parent terms: is a positive regulation of cell communication; is a positive regulation of nervous system process; is a regulation of transmission of nerve impulse
Regulates: positively regulates transmission of nerve impulse
Child terms with annotated genes: positive regulation of neuronal action potential (5)
